# Low Back Pain

Organism: Rattus norvegicus
Source: Rat Genome Database disease ontology annotations
Evidence codes: ISO sequence orthology

Acute or chronic pain in the lumbar or sacral regions, which may be associated with musculo-ligamentous SPRAINS AND STRAINS; INTERVERTEBRAL DISK DISPLACEMENT; and other conditions.

Genes annotated directly (5):
- Flna (filamin A): ISO from ClinVar
- Plat (plasminogen activator, tissue type): ISO from CTD PMID:7888893
- Syne1 (spectrin repeat containing nuclear envelope protein 1): ISO from ClinVar PMID:25741868
- Trpv4 (transient receptor potential cation channel, subfamily V, member 4): ISO from ClinVar PMID:19232556
- Sparc (secreted protein acidic and cysteine rich): ISO from CTD PMID:20714283

Identifier: DOID:9003669
Synonyms: Low Back Ache; Low Backache; Low Back Aches; Low Backaches; Low Back Pain, Posterior Compartment; Low Back Pains
Parent terms: is a Back Pain
